# Human papillomavirus 99 E2 protein (gene: E2)

Organism: Homo sapiens
Source: Enrichr library Virus-Host PPI P-HIPSTer 2020
Set type: human proteins that interact, or are predicted to interact, with a virus or viral protein
Resource: http://phipster.org/

Genes (55):
- APP (amyloid beta precursor protein)
- ARHGEF4 (Rho guanine nucleotide exchange factor 4)
- ATM (ATM serine/threonine kinase)
- B2M (beta-2-microglobulin)
- BAG3 (BAG cochaperone 3)
- BRCA1 (BRCA1 DNA repair associated)
- BRD4 (bromodomain containing 4)
- BRDT (bromodomain testis associated)
- CD8A (CD8 subunit alpha)
- CDK2 (cyclin dependent kinase 2)
- CSNK2A1 (casein kinase 2 alpha 1)
- CTNNB1 (catenin beta 1)
- DYNLL1 (dynein light chain LC8-type 1)
- EEF1D (eukaryotic translation elongation factor 1 delta)
- EGFR (epidermal growth factor receptor)
- ELAVL1 (ELAV like RNA binding protein 1)
- EP300 (EP300 lysine acetyltransferase)
- ESR1 (estrogen receptor 1)
- EZR (ezrin)
- FN1 (fibronectin 1)
- GABARAP (GABA type A receptor-associated protein)
- GRB2 (growth factor receptor bound protein 2)
- GSK3B (glycogen synthase kinase 3 beta)
- HNRNPA0 (heterogeneous nuclear ribonucleoprotein A0)
- HNRNPA2B1 (heterogeneous nuclear ribonucleoprotein A2/B1)
- HNRNPA3 (heterogeneous nuclear ribonucleoprotein A3)
- HNRNPR (heterogeneous nuclear ribonucleoprotein R)
- HSP90AA1 (heat shock protein 90 alpha family class A member 1)
- ITGA4 (integrin subunit alpha 4)
- LRRK2 (leucine rich repeat kinase 2)
- MDM2 (MDM2 proto-oncogene)
- MSN (moesin)
- NPM1 (nucleophosmin 1)
- PFAS (phosphoribosylformylglycinamidine synthase)
- RPL23 (ribosomal protein L23)
- RPL24 (ribosomal protein L24)
- SFN (stratifin)
- SRC (SRC proto-oncogene, non-receptor tyrosine kinase)
- SRSF3 (serine and arginine rich splicing factor 3)
- STAT1 (signal transducer and activator of transcription 1)
- STAT3 (signal transducer and activator of transcription 3)
- SUMO2 (small ubiquitin like modifier 2)
- TARS1 (threonyl-tRNA synthetase 1)
- TRIB3 (tribbles pseudokinase 3)
- TRIM28 (tripartite motif containing 28)
- TTN (titin)
- UBD (ubiquitin like modifier D)
- VARS1 (valyl-tRNA synthetase 1)
- VCAM1 (vascular cell adhesion molecule 1)
- YWHAB (tyrosine 3-monooxygenase/tryptophan 5-monooxygenase activation protein beta)
- YWHAE (tyrosine 3-monooxygenase/tryptophan 5-monooxygenase activation protein epsilon)
- YWHAG (tyrosine 3-monooxygenase/tryptophan 5-monooxygenase activation protein gamma)
- YWHAH (tyrosine 3-monooxygenase/tryptophan 5-monooxygenase activation protein eta)
- YWHAQ (tyrosine 3-monooxygenase/tryptophan 5-monooxygenase activation protein theta)
- YWHAZ (tyrosine 3-monooxygenase/tryptophan 5-monooxygenase activation protein zeta)
